Organism: Mus musculus
Source: miEAA, GO Annotations indirect mature

microRNAs (17):
- mmu-miR-1187
- mmu-miR-181a-5p
- mmu-miR-1843a-3p
- mmu-miR-3089-3p
- mmu-miR-3097-3p
- mmu-miR-329-3p
- mmu-miR-362-3p
- mmu-miR-466a-5p
- mmu-miR-466d-5p
- mmu-miR-466e-5p
- mmu-miR-466i-5p
- mmu-miR-466k
- mmu-miR-466l-5p
- mmu-miR-466p-5p
- mmu-miR-680
- mmu-miR-717
- mmu-miR-804

microRNA set: D-glucuronate transmembrane transporter activity (GO:0042880)
